heart (part 2 of 4)
Danio rerio, ZFIN single-gene phenotypes, by affected structure or process

Blood pumping organ composed of four components: sinus venosus, atrium, cardiac ventricle and bulbus arteriosus.

Identifier: ZFA:0000114
Parent terms: is a anatomical entity; is a cavitated compound organ; part of cardiovascular system; part of pericardial region
Child terms with annotated genes: cardiac ventricle (348); sinus venosus (22); bulbus arteriosus (60); atrium (231); atrioventricular canal (90); myocardium (171); endocardium (62); epicardium (13); cardiac conduction system (27); heart valve (54); sinoatrial ring (1); heart vasculature (7)
Aspect: zebrafish anatomy

Genes whose perturbation gives this phenotype, continued:
- rnf2: (heart contraction decreased process quality) rnf2<ihb806/ihb806> (AB) ZDB-PUB-211116-10; (decreased amount) rnf2<ihb806/ihb806>; f1Tg (AB) ZDB-PUB-211116-10; (increased amount) rnf2<ihb806/ihb806>; f1Tg (AB) ZDB-PUB-211116-10; 8 more
- sdhb: (decreased functionality) sdhb<rmc200/rmc200> (AB) ZDB-PUB-201120-54
- dre-mir-103: (edematous) AB + MO1-dre-mir-103 ZDB-PUB-200427-1; (mislocalised laterally) f1Tg + MO1-dre-mir-103 ZDB-PUB-200427-1
- sox9b: (lacks all parts of type ventricular epicardium cell) pd37Tg + MO3-sox9b ZDB-PUB-130710-18; (elongated) WT + MO3-sox9b ZDB-PUB-130710-18; (malformed) WT + MO3-sox9b ZDB-PUB-130710-18; 2 more
- pou6f1: (edematous) AB + MO1-pou6f1 ZDB-PUB-181118-6; (malformed) AB + MO2-pou6f1 ZDB-PUB-181118-6; (malformed) AB + MO1-pou6f1 ZDB-PUB-181118-6
- kras: (malformed) WT + MO3-kras ZDB-PUB-120207-4
- slp: (decreased strength) slp<tq235c/tq235c> ZDB-PUB-970210-25; (contractility) slp<tq235c/tq235c> ZDB-PUB-970210-25
- pam: (edematous) pam<mbg9/+>; pam<mbg5/+> ZDB-PUB-180316-2; (edematous) pam<mbg10/+>; pam<mbg5/+> ZDB-PUB-180316-2; (edematous) pam<mbg5/mbg5> ZDB-PUB-180316-2
- tie1: (malformed) tie1<bns208/bns208>; s843Tg ZDB-PUB-201002-150; (edematous) tie1<bns208/bns208>; s843Tg ZDB-PUB-201002-150; (has fewer parts of type endocardium) tie1<bns208/bns208>; f2Tg; y7Tg ZDB-PUB-201002-150; 1 more
- aqp1a.1: (decreased amount) WT + MO1-aqp1a.1 ZDB-PUB-151218-1
- stra6: (morphology) AB/TL + MO2-stra6 ZDB-PUB-080309-28; (malformed) AB/TL + MO2-stra6 ZDB-PUB-080309-28
- dzd: (quality) dzd<fmv69> ZDB-PUB-060503-2
- nos2b: (determination of heart left/right asymmetry decreased process quality) AB + MO3-nos2b ZDB-PUB-231215-10
- fermt2 (FERM domain containing kindlin 2): (morphology) WT + MO1-fermt2 ZDB-PUB-080124-8
- kcnk1a: (elongated) twu34Tg + MO1-kcnk1a ZDB-PUB-160423-2; (increased size) twu34Tg + MO1-kcnk1a ZDB-PUB-160423-2
- acana (aggrecan a): (edematous) WT + MO1-acana ZDB-PUB-171008-3; (edematous) WT + MO2-acana ZDB-PUB-171008-3; (decreased functionality) y1Tg + MO2-acana ZDB-PUB-171008-3; 3 more
- glcci1a: (edematous) AB + MO2-glcci1a ZDB-PUB-111011-29; (edematous) AB + MO1-glcci1a ZDB-PUB-111011-29
- prmt8b: (edematous) WT + MO2-prmt8b ZDB-PUB-130416-8; (edematous) WT + MO2-prmt8b + MO5-tp53 ZDB-PUB-130416-8
- gsk3ba: (linear) twu34Tg + MO1-gsk3ba ZDB-PUB-070813-14; (linear) AB + MO1-gsk3ba ZDB-PUB-070813-14
- fbxl22: (edematous) WT + MO2-fbxl22 ZDB-PUB-120927-23; (edematous) WT + MO1-fbxl22 ZDB-PUB-120927-23; (decreased contractility) WT + MO1-fbxl22 ZDB-PUB-120927-23
- tfpi2: (malformed) WT + MO2-tfpi2 ZDB-PUB-141217-21; (malformed) WT + MO1-tfpi2 + MO2-tfpi2 ZDB-PUB-141217-21; (malformed) WT + MO1-tfpi2 ZDB-PUB-141217-21
- rbpja: (position) WT + MO3-rbpja ZDB-PUB-061116-11
- prdm16: (decreased functionality) WT + MO4-prdm16 ZDB-PUB-130710-1
- llgl1: (decreased amount) WT + MO1-llgl1 ZDB-PUB-200828-4; (decreased object quality) WT + MO1-llgl1 + MO4-tp53 ZDB-PUB-120702-2; (blood circulation process quality) llgl1<mw83/mw83> ZDB-PUB-200828-4; 3 more
- cltca: (quality) cltca<hi2462Tg> ZDB-PUB-060503-2
- aplnrb: (hypoplastic) aplnrb<s608/s608> ZDB-PUB-160415-6; (aplastic) WT + MO1-aplnrb ZDB-PUB-070310-8; (decreased size) aplnrb<s608/s608> ZDB-PUB-070310-9; 4 more
- angpt1: (edematous) WT + MO1-angpt1 ZDB-PUB-100223-30
- thoc2: (quality) thoc2<hi3237Tg> ZDB-PUB-060503-2
- smarcd1: (morphology) WT + MO3-smarcd1 ZDB-PUB-151109-1
- msi2b: (edematous) WT + MO2-msi2b + MO4-tp53 ZDB-PUB-140318-2; (edematous) WT + MO1-msi2b + MO4-tp53 ZDB-PUB-140318-2; (edematous) WT + TALEN1-msi2b ZDB-PUB-140318-2
- unm_s604: (quality) unm_s604<s604> ZDB-PUB-060503-2
- rad21a: (edematous) WT + MO2-rad21a ZDB-PUB-141108-5; (malformed) sd2Tg; zp5Tg + MO2-rad21a ZDB-PUB-151001-6; (malformed) WT + MO2-rad21a ZDB-PUB-151001-6; 5 more
- trpm7: (decreased functionality) WT + MO3-trpm7 ZDB-PUB-130806-5
- btbd9: (morphology) WT + MO1-btbd9 ZDB-PUB-151109-1; (edematous) WT + MO1-btbd9 ZDB-PUB-151109-1
- zmat2: (quality) zmat2<hi526bTg> ZDB-PUB-060503-2
- ajuba: (increased size) s883Tg + MO2-ajuba ZDB-PUB-120718-2; (increased distribution) WT + MO1-ajuba ZDB-PUB-120718-2; (increased size) f2Tg; s883Tg + MO1-ajuba ZDB-PUB-120718-2; 2 more
- cyp19a1b: (blood decreased volume) WT + MO4-cyp19a1b ZDB-PUB-191108-23
- fgfr4: (edematous) WT + CRISPR1-fgfr4 + CRISPR2-fgfr4 ZDB-PUB-150607-1
- smarcc1a: (formation of a compartment boundary decreased process quality) smarcc1a<sk29/sk29> ZDB-PUB-230422-49; (increased distribution) smarcc1a<sk29/sk29> ZDB-PUB-230422-49; (decreased amount) smarcc1a<sk29/sk29> ZDB-PUB-230422-49; 3 more
- fgf4: (mislocalised) WT + MO2-fgf4 ZDB-PUB-090616-6; (mislocalised) WT + MO3-fgf4 ZDB-PUB-090616-6
- actn2b: (increased size) AB + MO2-actn2b ZDB-PUB-120125-17
- fgf8a: (decreased size) f2Tg/+; twu26Tg/+ + MO2-fgf8a ZDB-PUB-090429-10; (shape) fgf8a<ti282a/ti282a>; f2Tg ZDB-PUB-080722-27; (decreased size) fgf8a<ti282a/ti282a>; f2Tg ZDB-PUB-080722-27; 3 more
- mphosph10: (edematous) mphosph10<sa371/sa371> (TL) ZDB-PUB-130425-7; (edematous) mphosph10<zju10/zju10> ZDB-PUB-190219-8
- cacna1c: (contractility) cacna1c<m458/m458> (AB) ZDB-PUB-970210-24; (quality) cacna1c<m231> (AB) ZDB-PUB-060503-2; (quality) cacna1c<m379/m379> (AB) ZDB-PUB-060503-2; 4 more
- cxadr: (edematous) AB + MO1-cxadr ZDB-PUB-071210-42; (edematous) AB + MO2-cxadr ZDB-PUB-071210-42
- pacsin1b: (edematous) AB + MO3-pacsin1b ZDB-PUB-121206-35; (edematous) AB + MO2-pacsin1b ZDB-PUB-121206-35
- eif2b3: (edematous) eif2b3<ck156a/ck156a> ZDB-PUB-210202-2
- flna: (position) f1Tg + CRISPR2-flna ZDB-PUB-200802-10
- tbx20: (quality) tbx20<m245> (AB) ZDB-PUB-060503-2; (decreased contractility) AB + MO1-tbx20 ZDB-PUB-021105-11; (decreased amount) tbx20<la1110/la1110> ZDB-PUB-161215-24; 4 more
- rrp1: (quality) rrp1<hi2705aTg> ZDB-PUB-060503-2; (quality) rrp1<hi2689Tg> ZDB-PUB-060503-2
- tln1: (hemorrhagic) tln1<f102k/f102k>; f1Tg; la116Tg ZDB-PUB-150828-8; (quality) tln1<hi3093Tg> ZDB-PUB-060503-2; (hemorrhagic) tln1<f102k/f102k>; la116Tg ZDB-PUB-150828-8; 2 more
- rbpjb: (position) WT + MO1-rbpjb + MO2-rbpjb ZDB-PUB-061116-11
- unm_s433: (quality) unm_s433<s433> ZDB-PUB-060503-2
- kif14: (edematous) WT + MO1-kif14 + MO4-tp53 ZDB-PUB-181103-10; (edematous) kif14<sa24165/sa24165> ZDB-PUB-181103-10; (edematous) WT + MO1-kif14 ZDB-PUB-181103-10
- orc1: (structure) WT + MO1-orc1 ZDB-PUB-190131-3
- crispld2: (edematous) WT + MO3-crispld2 ZDB-PUB-120815-13; (edematous) WT + MO2-crispld2 ZDB-PUB-120815-13; (edematous) WT + MO1-crispld2 ZDB-PUB-120815-13
- grk5: (malformed) WT + MO1-grk5 ZDB-PUB-130904-35; (decreased size) WT + MO1-grk5 ZDB-PUB-140812-18
- bmpr2b: (edematous) WT + MO1-bmpr2b ZDB-PUB-080226-7
- dsc2l: (edematous) WT + MO6-dsc2l ZDB-PUB-210331-7; (desmosome structure) WT + MO2-dsc2l ZDB-PUB-061229-25; (desmosome decreased amount) WT + MO2-dsc2l ZDB-PUB-061229-25; 3 more
- unm_s280: (quality) unm_s280<s280> ZDB-PUB-060503-2
- nup43 (nucleoporin 43): (morphology) twu26Tg + MO1-nup43 ZDB-PUB-170615-9; (linear) WT + MO1-nup43 ZDB-PUB-170615-9; (linear) WT + MO2-nup43 ZDB-PUB-170615-9; 1 more
- lamb1a: (spatial pattern) lamb1a<sh590/sh590> ZDB-PUB-210928-13; (proximal side increased amount) lamb1a<sh590/sh590>; f2Tg; twu34Tg ZDB-PUB-210928-13; (distal side increased amount) lamb1a<sh590/sh590>; f2Tg; twu34Tg ZDB-PUB-210928-13; 1 more
- kctd10: (unlumenized) f1Tg; pku6Tg + MO1-kctd10 ZDB-PUB-140318-20; (morphology) WT + MO2-kctd10 ZDB-PUB-140513-196; (tubular) WT + MO2-kctd10 ZDB-PUB-140513-196; 4 more
- hspd1: (increased amount) hspd1<zp7/zp7> ZDB-PUB-200611-6; (increased amount) hspd1<zp7/+> ZDB-PUB-200611-6; (portion of connective tissue increased amount) hspd1<zp7/zp7> ZDB-PUB-200611-6
- sars1: (quality) sars1<s277> ZDB-PUB-060503-2
- ezh2: (decreased size) ezh2<hu5670/hu5670>; twu34Tg ZDB-PUB-160506-10; (decreased distribution) ezh2<hu5670/hu5670> ZDB-PUB-160506-10; (edematous) ezh2<hu5670/hu5670> ZDB-PUB-160506-10; 7 more
- chsy1: (decreased functionality) AB/TU + MO1-chsy1 ZDB-PUB-091120-23
- cib2: (edematous) WT + MO2-cib2 ZDB-PUB-121010-37; (edematous) WT + MO1-cib2 ZDB-PUB-121010-37
- nudcd2: (spatial pattern) TU + MO1-nudcd2 ZDB-PUB-210905-2
- unm_sj44: (edematous) unm_sj44<sj44/sj44>; sj1Tg; y1Tg ZDB-PUB-170404-17
- prdm5: (morphology) TU + MO2-prdm5 ZDB-PUB-090204-19
- f2r: (edematous) AB + MO1-f2r ZDB-PUB-120807-40
- bmp4: (orientation whole organism left-right axis) bmp4<b1172/b1172> ZDB-PUB-111011-2; (orientation whole organism left-right axis) bmp4<b1172/+> ZDB-PUB-111011-2; (orientation whole organism left-right axis) bmp4<b1150/+> ZDB-PUB-111011-2; 2 more
- unm_s247: (quality) unm_s247<s247> ZDB-PUB-060503-2
- taf5: (decreased functionality) taf5<stl852/stl852> ZDB-PUB-231002-109; (collapsed) taf5<stl325/stl325> ZDB-PUB-231002-109; (absent) taf5<stl852/stl852> ZDB-PUB-231002-109; 2 more
- unm_ts206: (decreased strength) unm_ts206<ts206/ts206> ZDB-PUB-970210-25; (quality) unm_ts206<ts206> ZDB-PUB-060503-2; (contractility) unm_ts206<ts206/ts206> ZDB-PUB-970210-25
- ccsapb: (displaced to whole organism right side) AB + MO1-ccsapb + MO4-tp53 ZDB-PUB-120412-14; (displaced to whole organism medial side) AB + MO1-ccsapb + MO4-tp53 ZDB-PUB-120412-14; (edematous) AB + MO1-ccsapb + MO4-tp53 ZDB-PUB-120412-14
- spag6 (sperm associated antigen 6): (mislocalised) spag6<ci1013/ci1013> ZDB-PUB-210525-14; (linear) spag6<ci1013/ci1013> ZDB-PUB-210525-14
- irx1a: (decreased contractility) WT + MO1-irx1a ZDB-PUB-041022-7
- rp2: (malformed) WT + MO1-rp2 ZDB-PUB-100826-13
- ttll6: (edematous) WT + MO2-ttll6 ZDB-PUB-120117-22
- sf1 (splicing factor 1): (quality) sf1<hi3282Tg> ZDB-PUB-060503-2
- unm_s264: (quality) unm_s264<s264> ZDB-PUB-060503-2
- unm_s204: (quality) unm_s204<s204> ZDB-PUB-060503-2
- drd2l: (congested) WT + MO1-drd2l ZDB-PUB-051214-22
- g6pd: (edematous) TU + MO1-g6pd + MO2-g6pd ZDB-PUB-180111-7
- gjb8: (edematous) WT + MO1-gjb8 ZDB-PUB-140513-16
- sptan1: (edematous) sptan1<st60/st60> ZDB-PUB-070303-44
- ddx39ab (DExD-box helicase 39Ab): (edematous) ddx39ab<nju203Gt/nju203Gt> ZDB-PUB-180418-14; (morphology) ddx39ab<nju203Gt/nju203Gt> ZDB-PUB-180418-14
- brca2: (edematous) brca2<zf1074/zf1074> ZDB-PUB-170607-8
- dhfr: (morphology) AB/TU + MO2-dhfr ZDB-PUB-120410-1; (apoptotic) WT + MO1-dhfr + MO3-dhfr ZDB-PUB-111129-31; (condensed) dhfr<zf3812/zf3812> (TU) ZDB-PUB-220104-18; 7 more
- skm: (quality) skm<m88> (AB) ZDB-PUB-060503-2
- scn5lab: (has fewer parts of type cardiac muscle cell) f2Tg + MO1-scn5lab + MO4-tp53 ZDB-PUB-130607-12; (has fewer parts of type cardiac muscle cell) f2Tg + MO2-scn5lab ZDB-PUB-100330-29; (has fewer parts of type cardiac muscle cell) f2Tg + MO1-scn5lab ZDB-PUB-100330-29; 3 more
- adcy6a: (spatial pattern) AB + CRISPR2-adcy6a + CRISPR3-adcy6a + CRISPR4-adcy6a + CRISPR5-adcy6a ZDB-PUB-241001-7; (morphology) AB + CRISPR2-adcy6a + CRISPR3-adcy6a + CRISPR4-adcy6a + CRISPR5-adcy6a ZDB-PUB-241001-7
- myl7: (decreased contractility) myl7<m225/m225> ZDB-PUB-181130-13; (contractility) myl7<m225/m225> (AB) ZDB-PUB-970210-24; (quality) myl7<m225> (AB) ZDB-PUB-060503-2
- efnb2b: (heart looping decreased occurrence) TU + MO2-efnb2b ZDB-PUB-160612-7
- hmgcs1: (edematous) hmgcs1<vu57/vu57> (AB) ZDB-PUB-140513-462
- cpsf1: (quality) cpsf1<hi2675Tg> ZDB-PUB-060503-2
- psd2: (morphology) WT + MO1-psd2 ZDB-PUB-151109-1
- nphp3: (centered) li1Tg + MO2-nphp3 ZDB-PUB-130710-56
- rtf1: (edematous) rtf1<kt641/kt641> ZDB-PUB-100719-19
- acvr1l: (edematous) acvr1l<tm110b/tm110b> (TU) ZDB-PUB-070409-7; (morphology) acvr1l<m100/m100> (AB) ZDB-PUB-970210-6
- unm_m204: (quality) unm_m204<m204> (AB) ZDB-PUB-060503-2
- cc2d1a: (mislocalised laterally) WT + TALEN1-cc2d1a ZDB-PUB-201120-142; (deformed) cc2d1a<phk1/+> ZDB-PUB-201120-142
- nckap1: (inverted) twu34Tg + CRISRP1-nckap1 ZDB-PUB-200506-13
- rhe: (quality) rhe<m644> (AB) ZDB-PUB-060503-2
- ssw: (quality) ssw<m762> (AB) ZDB-PUB-060503-2
- abcc4: (bilateral symmetry) abcc4<zf560/zf560>; f1Tg ZDB-PUB-140901-1
- npc2.1: (decreased amount) npc2.1<waw302/waw302> (TL) ZDB-PUB-210515-9
- sorbs2b: (decreased amount) sorbs2b<mn0002Gt/mn0002Gt> ZDB-PUB-200819-10
- kdrl: (quality) kdrl<t20257/t20257> ZDB-PUB-060503-2; (quality) kdrl<t21588/t21588> ZDB-PUB-060503-2
- abf: (quality) abf<rw715> ZDB-PUB-060503-2
- pcdh17: (edematous) pcdh17<nkz2/nkz2> ZDB-PUB-180809-8
- cox5ab: (edematous) WT + MO1-cox5ab ZDB-PUB-070907-25
- nsd2: (increased size) nsd2<zf2077/zf2077> ZDB-PUB-170628-1; (increased size) nsd2<zf2078/zf2078> ZDB-PUB-170628-1
- tsr2: (quality) tsr2<hi1116aTg> ZDB-PUB-060503-2
- unm_tk34b: (decreased strength) unm_tk34b<tk34b/tk34b> ZDB-PUB-970210-25; (quality) unm_tk34b<tk34b> ZDB-PUB-060503-2; (contractility) unm_tk34b<tk34b/tk34b> ZDB-PUB-970210-25
- ddx27: (quality) ddx27<hi1086aTg> ZDB-PUB-060503-2
- fxr1 (FMR1 autosomal homolog 1): (decreased functionality) WT + MO1-fxr1 ZDB-PUB-090807-7; (linear) WT + MO1-fxr1 ZDB-PUB-090807-7
- tnnc1a: (quality) tnnc1a<m656> (AB) ZDB-PUB-060503-2
- gnptab: (BMP signaling pathway decreased process quality) ggc3Tg/ggc3Tg; mw29Tg/mw29Tg + MO2-gnptab ZDB-PUB-201020-13; (BMP signaling pathway decreased process quality) ggc3Tg/ggc3Tg; mw29Tg/mw29Tg + MO1-gnptab ZDB-PUB-201020-13
- asb2b: (increased amount) asb2b<bns33/bns33> ZDB-PUB-170218-5; (swollen) WT + MO2-asb2b ZDB-PUB-211201-6; (swollen) WT + MO1-asb2b ZDB-PUB-211201-6
- kif7: (position) f1Tg + CRISPR3-kif7 ZDB-PUB-200802-10
- vcp: (edematous) WT + MO4-vcp ZDB-PUB-180717-4; (edematous) WT + MO3-vcp ZDB-PUB-180717-4; (heart contraction decreased process quality) vcp<ulm105/ulm105> ZDB-PUB-220625-16; 1 more
- gata1a (GATA binding protein 1a): (increased amount) TL + MO1-gata1a ZDB-PUB-161025-28
- shox2: (decreased functionality) WT + MO1-shox2 ZDB-PUB-070330-25; (decreased functionality) WT + MO2-shox2 ZDB-PUB-130322-4; (decreased functionality) WT + MO2-shox2 ZDB-PUB-070330-25
- adamts9: (quality) loc<m543> (AB) ZDB-PUB-060503-2
- adcy6b (adenylate cyclase 6b): (morphology) AB + CRISPR2-adcy6b + CRISPR3-adcy6b + CRISPR4-adcy6b + CRISPR5-adcy6b ZDB-PUB-241001-7; (spatial pattern) AB + CRISPR2-adcy6b + CRISPR3-adcy6b + CRISPR4-adcy6b + CRISPR5-adcy6b ZDB-PUB-241001-7
- fer: (edematous) WT + MO1-fer + MO4-tp53 ZDB-PUB-140904-3; (nucleate erythrocyte absent) AB + MO3-fer ZDB-PUB-171124-4; (edematous) WT + MO2-fer ZDB-PUB-140904-3; 2 more
- isl2b: (decreased distribution) isl2b<uhm1/uhm1> ZDB-PUB-170121-4
- exi: (quality) exi<m716> (AB) ZDB-PUB-060503-2
- sap130a: (decreased size) AB + MO2-sap130a ZDB-PUB-170523-3; (decreased functionality) sap130a<pt32a/pt32a>; twu34Tg ZDB-PUB-230915-63
- sema3fb: (anterior-posterior axis decreased length) sema3fb<ca306/ca306> ZDB-PUB-220824-7; (spatial pattern) sema3fb<ca305/ca305> ZDB-PUB-220824-7; (decreased distribution) sema3fb<ca305/ca305> ZDB-PUB-220824-7; 3 more
- kcnh1a: (edematous) AB/TU + MO1-kcnh1a ZDB-PUB-120830-39
- mrps18b: (mitochondrial crista deformed) mrps18b<xu0425Gt/xu0425Gt> (WIK) ZDB-PUB-130110-7; (mitochondrion degenerate) mrps18b<xu0425Gt/xu0425Gt> (WIK) ZDB-PUB-130110-7; (lacks parts or has fewer parts of type heart mitochondrion) mrps18b<xu0425Gt/xu0425Gt> (WIK) ZDB-PUB-130110-7
- fbxo32: (decreased functionality) WT + MO3-fbxo32 ZDB-PUB-160204-3; (morphology) WT + MO4-fbxo32 ZDB-PUB-160204-3; (morphology) WT + MO3-fbxo32 ZDB-PUB-160204-3
- plxna3: (spatial pattern) WT + MO3-plxna3 ZDB-PUB-220824-7
- hpf1: (malformed) AB + MO2-hpf1 ZDB-PUB-180321-3; (malformed) AB + MO1-hpf1 ZDB-PUB-180321-3; (blood cell decreased amount) AB + MO2-hpf1 ZDB-PUB-180321-3; 1 more
- cct2: (edematous) WT + MO2-cct2 ZDB-PUB-100119-20; (quality) cct2<hi2122Tg> ZDB-PUB-060503-2; (edematous) WT + MO1-cct2 ZDB-PUB-100119-20; 5 more
- srcap: (increased size) TU + MO1-srcap ZDB-PUB-180223-37; (increased size) srcap<zf2135/zf2135> ZDB-PUB-180223-37
- kirrel1b: (edematous) WT + MO2-kirrel1b ZDB-PUB-130708-12
- unm_s426: (quality) unm_s426<s426> ZDB-PUB-060503-2
- tmem65: (morphology) WT + MO1-tmem65 ZDB-PUB-150926-8; (morphology) twu34Tg + MO1-tmem65 ZDB-PUB-150926-8
- kno: (quality) kno<cm17> ZDB-PUB-060503-2
- surf6: (quality) surf6<hi1769Tg> ZDB-PUB-060503-2
- selenon: (edematous) WT + MO1-selenon ZDB-PUB-061205-15; (edematous) WT + MO4-selenon ZDB-PUB-061205-15
- aplnra: (decreased size) twu34Tg + MO1-aplnra ZDB-PUB-190622-4
- pax2a: (edematous) WT + MO6-pax2a ZDB-PUB-161203-11; (edematous) s843Tg + MO1-pax2a ZDB-PUB-161203-11; (edematous) pax2a<szu2/szu2> ZDB-PUB-201002-185; 3 more
- psmb1 (proteasome 20S subunit beta 1): (quality) psmb1<hi2939Tg> ZDB-PUB-060503-2
- wdr46: (quality) wdr46<hi1451Tg> ZDB-PUB-060503-2
- med14: (quality) med14<hi2143Tg> ZDB-PUB-060503-2; (quality) med14<s201> ZDB-PUB-060503-2; (quality) med14<m673/m673> (AB) ZDB-PUB-060503-2; 4 more
- polr1f: (quality) polr1f<hi2573aTg> ZDB-PUB-060503-2
- nop58: (quality) nop58<hi3118Tg> ZDB-PUB-060503-2
- tmsb4x: (linear) WT + MO1-tmsb4x ZDB-PUB-140513-144; (linear) twu34Tg + MO1-tmsb4x ZDB-PUB-140513-144
- unm_tu274a: (quality) unm_tu274a<tu274a> ZDB-PUB-060503-2
- slc25a46: (edematous) rk22Tg + CRISPR1-slc25a46 + CRISPR2-slc25a46 + CRISPR3-slc25a46 + CRISPR4-slc25a46 + CRISPR5-slc25a46 ZDB-PUB-200403-173
- smc3: (edematous) WT + MO1-smc3 ZDB-PUB-141108-5
- tekt1: (heart morphogenesis decreased process quality) WT + MO1-tekt1 ZDB-PUB-171110-3; (bilateral symmetry) WT + MO1-tekt1 ZDB-PUB-171110-3
- furina: (decreased amount) furina<pku336/pku336>; jh11Tg ZDB-PUB-211009-4; (Notch signaling pathway decreased process quality) furina<pku336/pku336>; jh11Tg ZDB-PUB-211009-4; (determination of heart left/right asymmetry decreased process quality) furina<pku338/pku338> ZDB-PUB-211009-4; 8 more
- mcm2: (edematous) WT + MO4-mcm2 ZDB-PUB-181018-8; (heart looping decreased occurrence) WT + MO4-mcm2 ZDB-PUB-181018-8; (edematous) WT + MO3-mcm2 ZDB-PUB-181018-8; 1 more
- dre-mir-129-2: (displaced to whole organism right side) WT + MO1-dre-mir-129-2 ZDB-PUB-120612-8; (displaced to whole organism right side) WT + MO2-dre-mir-129-2 ZDB-PUB-120612-8
- gars1: (quality) gars1<s266> ZDB-PUB-060503-2
- myl2b: (increased size) WT + MO1-myl2b ZDB-PUB-070924-8; (linear) AB + MO2-myl2b ZDB-PUB-220824-18; (morphology) AB + MO2-myl2b ZDB-PUB-220824-18
- hspa5: (quality) hspa5<hi1743Tg> ZDB-PUB-060503-2
- popdc2: (malformed) WT + MO1-popdc2 + MO2-popdc2 ZDB-PUB-120202-12; (electrical conductivity) s878Tg + MO1-popdc2 ZDB-PUB-120202-12
- vars1: (quality) vars1<hi558Tg> ZDB-PUB-060503-2
- npnta: (straight) s883Tg + MO2-npnta ZDB-PUB-111011-3
- pil: (decreased strength) pil<m340/m340> ZDB-PUB-970210-24; (quality) pil<m340> (AB) ZDB-PUB-060503-2
- smyd3: (morphology) WT + MO1-smyd3 ZDB-PUB-110907-24; (linear) twu34Tg + MO4-smyd3 ZDB-PUB-150523-8; (morphology) twu34Tg + MO4-smyd3 ZDB-PUB-150523-8; 1 more
- pi4kaa: (edematous) WT + MO1-pi4kaa ZDB-PUB-091120-17
- znf143b: (bifurcated) AB + MO1-znf143b + MO2-znf143b ZDB-PUB-120125-42
- ndufs5: (quality) ndufs5<hi235Tg> ZDB-PUB-060503-2
- fabp3: (morphology) WT + MO1-fabp3 ZDB-PUB-130722-4
- mcu: (decreased amount) mcu<la2434/la2434> ZDB-PUB-210112-3; (absent) mcu<la2434/la2434> ZDB-PUB-210112-3; (muscle cell broken) mcu<la2434/la2434> ZDB-PUB-210112-3
- sgo1 (shugoshin 1): (heart contraction decreased process quality) sgo1<hu13334/hu13334> (TL) ZDB-PUB-220312-4; (heart contraction decreased rate) sgo1<hu13334/hu13334> (TL) ZDB-PUB-220312-4
- prmt1: (edematous) WT + MO1-prmt1 ZDB-PUB-110119-4
- eif3d (eukaryotic translation initiation factor 3, subunit D): (quality) eif3d<hi2230Tg> ZDB-PUB-060503-2
- prkci: (decreased size) prkci<hi3208Tg/hi3208Tg> ZDB-PUB-040708-1; (dense) prkci<m129/m129> (AB) ZDB-PUB-970210-24; (decreased size) prkci<m129/m129> (AB) ZDB-PUB-970210-24; 11 more
- ful: (morphology) ful<m157/m157> (AB) ZDB-PUB-970210-17; (quality) ful<m133/m133> (AB) ZDB-PUB-060503-2; (quality) ful<m157/m157> (AB) ZDB-PUB-060503-2; 2 more
- nkx2-5: (decreased functionality) nkx2.5<vu179/vu179> ZDB-PUB-170616-11; (morphology) nkx2.5<vu179/vu179> ZDB-PUB-141224-4; (edematous) nkx2.5<vu179/vu179> ZDB-PUB-170616-11; 1 more
- dio2: (increased amount) dio2<lv1/lv1> ZDB-PUB-160902-11
- unm_s273: (quality) unm_s273<s273> ZDB-PUB-060503-2
- abrab: (edematous) li1Tg + MO1-abrab ZDB-PUB-130905-7
- thrab: (decreased amount) thrab<nci104/nci104> (NHGRI-1) ZDB-PUB-200810-13; (increased amount) thrab<nci104/nci104> (NHGRI-1) ZDB-PUB-200810-13; (heart contraction decreased rate) thrab<nci104/nci104> (NHGRI-1) ZDB-PUB-200810-13
- nostrin: (hemorrhagic) y1Tg + MO3-nostrin ZDB-PUB-120706-13
- dnm2a: (sarcolemma edematous) WT + MO1-dnm2a ZDB-PUB-130308-7; (decreased functionality) WT + MO1-dnm2a ZDB-PUB-130308-7; (Z disc blurry) WT + MO1-dnm2a ZDB-PUB-130308-7; 1 more
- elna: (nodular) elna<sa12235/+> ZDB-PUB-230706-52
- daw1: (heart looping disrupted) daw1<b1403/b1403> (AB) ZDB-PUB-220909-4
- leh: (quality) leh<m166> (AB) ZDB-PUB-060503-2
- nol10: (quality) nol10<hi2806Tg> ZDB-PUB-060503-2
- uhrf1 (ubiquitin-like with PHD and ring finger domains 1): (edematous) uhrf1<b1115/b1115> ZDB-PUB-200515-13
- plcb2: (inverted) AB/TL + MO1-plcb2 ZDB-PUB-200830-4
- tspan6: (decreased size) tspan6<tsu10ci/tsu10ci> ZDB-PUB-190803-9; (morphology) tspan6<tsu10ci/tsu10ci> ZDB-PUB-190803-9
- pxdn: (edematous) EKW + MO1-pxdn ZDB-PUB-140213-16
- vdrb: (decreased functionality) AB + MO2-vdrb + MO4-tp53 ZDB-PUB-160123-3
- arhgef11: (mislocalised) WT + MO1-arhgef11 ZDB-PUB-070212-15; (mislocalised) WT + MO2-arhgef11 ZDB-PUB-070212-15
- hand2: (morphology) AB + MO2-hand2 ZDB-PUB-090720-3; (quality) hand2<s40> ZDB-PUB-060503-2; (malformed) WT + MO1-hand2 ZDB-PUB-070726-22; 1 more
- pdcd10a: (dilated) WT + MO2-pdcd10a ZDB-PUB-090417-14; (dilated) WT + MO3-pdcd10a ZDB-PUB-090417-14
- letm1 (leucine zipper and EF-hand containing transmembrane protein 1): (malformed) letm1<zf3675/zf3675> ZDB-PUB-220614-21
- rragca: (decreased amount) rragca<xu087/xu087> (WIK) ZDB-PUB-210603-33; (increased amount) rragca<xu087/xu087> (WIK) ZDB-PUB-210603-33
- clint1a: (quality) clint1a<hi2558Tg> ZDB-PUB-060503-2; (quality) clint1a<hi1520Tg> ZDB-PUB-060503-2
- nxt2: (quality) nxt2<unspecified> ZDB-PUB-060503-2
- sox32: (quality) sox32<ta56/ta56> ZDB-PUB-060503-2; (cleft) WT + MO2-sox32 ZDB-PUB-080218-16; (quality) sox32<s4/s4> ZDB-PUB-060503-2
- cfap53 (cilia and flagella associated protein 53): (heart looping decreased process quality) cfap53<hu10478/hu10478> ZDB-PUB-151105-3
- dpf3: (malformed) twu34Tg + MO1-dpf3 ZDB-PUB-080908-6
- icam3: (decreased functionality) icam3<as31Gt> ZDB-PUB-180520-2; (decreased contractility) icam3<as31Gt> ZDB-PUB-180520-2
- pkp2: (cell-cell junction structure) AB + MO1-pkp2 ZDB-PUB-121121-24; (desmosome decreased amount) AB + MO1-pkp2 ZDB-PUB-121121-24
- dhx33: (edematous) dhx33<sz1/sz1> ZDB-PUB-160908-1
- nrap: (morphology) WT + CRISPR1-nrap + CRISPR2-nrap + CRISPR3-nrap + CRISPR4-nrap ZDB-PUB-220316-6; (decreased functionality) WT + CRISPR1-nrap + CRISPR2-nrap + CRISPR3-nrap + CRISPR4-nrap ZDB-PUB-220316-6
- lmo2: (malformed) WIK + CRISPR3-lmo2 ZDB-PUB-220514-8; (decreased efficiency) WIK + CRISPR3-lmo2 ZDB-PUB-220514-8; (morphology) WIK + CRISPR3-lmo2 ZDB-PUB-220514-8; 4 more
- meis1b: (inverted) WT + MO2-meis1b ZDB-PUB-080801-2
- ttc27: (quality) ttc27<hi1257Tg> ZDB-PUB-060503-2
- nolc1: (quality) nolc1<hi4050Tg> ZDB-PUB-060503-2
- thraa: (heart contraction decreased rate) thraa<nci102/nci102> (NHGRI-1) ZDB-PUB-200810-13; (decreased amount) thraa<nci102/nci102> (NHGRI-1) ZDB-PUB-200810-13; (increased amount) thraa<nci102/nci102> (NHGRI-1) ZDB-PUB-200810-13
- setd7: (hypoplastic) twu34Tg + MO2-setd7 ZDB-PUB-150523-8; (morphology) twu34Tg + MO2-setd7 ZDB-PUB-150523-8; (linear) twu34Tg + MO2-setd7 ZDB-PUB-150523-8
- cdc37 (cell division cycle 37 homolog (S. cerevisiae)): (quality) cdc37<hi2062Tg> ZDB-PUB-060503-2
- actn3a: (decreased functionality) WT + MO1-actn3a ZDB-PUB-150628-2
- washc4: (edematous) WT + MO2-washc4 ZDB-PUB-180717-4; (edematous) WT + MO1-washc4 ZDB-PUB-180717-4
- jmjd6: (tubular) WT + MO2-jmjd6 ZDB-PUB-041008-11; (structure, cavities) WT + MO2-jmjd6 ZDB-PUB-041008-11
- ppp2r3a: (decreased functionality) ppp2r3a<zf747/zf747> ZDB-PUB-161116-2; (decreased functionality) ppp2r3a<ihb370/ihb370> ZDB-PUB-181128-5; (decreased functionality) ppp2r3a<ihb369/ihb369> ZDB-PUB-181128-5; 5 more
- hspa9: (quality) hspa9<hi2473Tg> ZDB-PUB-060503-2; (quality) hspa9<hi3366Tg> ZDB-PUB-060503-2
- abraa: (decreased functionality) WT + MO1-abraa ZDB-PUB-120724-16
- zdhhc13: (decreased functionality) AB + MO1-zdhhc13 ZDB-PUB-140513-202; (decreased functionality) AB + MO2-zdhhc13 ZDB-PUB-140513-202
- catip: (edematous) WT + MO1-catip ZDB-PUB-140402-20; (mislocalised) WT + MO1-catip ZDB-PUB-140402-20
- fosl2 (FOS like 2, AP-1 transcription factor subunit): (increased amount) fosl2<fb16/fb16> ZDB-PUB-160107-8; (increased distribution) fosl2<fb16/fb16> ZDB-PUB-160107-8
- fzd7a (frizzled class receptor 7a): (actomyosin spatial pattern) fzd7a<e3/e3>; s974Tg ZDB-PUB-181212-27
- sgcd (sarcoglycan, delta (dystrophin-associated glycoprotein)): (decreased contractility) WT + MO5-sgcd ZDB-PUB-091023-12
- ap1g2: (edematous) WT + MO1-ap1g2 ZDB-PUB-170405-7
- gjd6: (perforate) gjd6<jk65/jk65> (TL) ZDB-PUB-080326-9; (dilated) gjd6<jk65/jk65> (TL) ZDB-PUB-080326-9; (dilated) WT + MO1-gjd6 ZDB-PUB-080326-9
- orai1b: (physical object quality) WT + MO2-orai1b ZDB-PUB-120207-7; (edematous) WT + MO2-orai1b ZDB-PUB-120207-7
- polg: (decreased amount) polg<sa9574/sa9574> ZDB-PUB-210121-11
- gja1b: (decreased functionality) AB/TU + MO6-gja1b ZDB-PUB-210209-2; (gap junction increased amount) gja1b<lh10/lh10> ZDB-PUB-210812-7; (elongated) gja1b<lh10/lh10> ZDB-PUB-210812-7; 3 more
- axin1: (linear) AB + MO1-axin1 ZDB-PUB-070813-14
- top2a: (edematous) top2a<ucd3/ucd3> (AB) ZDB-PUB-111129-29
- zic3: (mislocalised laterally) AB + MO1-zic3 ZDB-PUB-120202-3
- ubiad1: (non-functional) ubiad1<s847/s847> ZDB-PUB-130213-4; (non-functional) ubiad1<bns31131/bns31131> ZDB-PUB-130213-4
- alms1: (edematous) alms1<umd2/umd2> ZDB-PUB-190621-9
- fbxl4: (decreased size) fbxl4<sa12470/sa12470> ZDB-PUB-230822-51
- ddx51 (DEAD-box helicase 51): (quality) ddx51<hi2161Tg> ZDB-PUB-060503-2; (quality) ddx51<hi2289Tg> ZDB-PUB-060503-2
- tpm4a: (decreased contractility) WT + MO5-tpm4a ZDB-PUB-091023-12; (contractility) tpm4a<ct31aGt/ct31aGt> (AB/TL) ZDB-PUB-111117-23; (edematous) WT + MO5-tpm4a ZDB-PUB-080630-18
- mbnl2: (dilated) WT + MO4-mbnl2 ZDB-PUB-110214-19; (hypoplastic) WT + MO4-mbnl2 ZDB-PUB-110214-19; (elongated) WT + MO4-mbnl2 ZDB-PUB-110214-19; 9 more
- gnl3: (quality) gnl3<hi299Tg> ZDB-PUB-060503-2
- smarce1: (edematous) smarce1<una1/+>; smarce1<una2/+> ZDB-PUB-181020-23; (edematous) smarce1<una2/una2> ZDB-PUB-181020-23; (heart looping arrested) smarce1<una1/una1> ZDB-PUB-181020-23; 5 more
